# Endoribonuclease Complex (GO:1902555)

Organism: Homo sapiens
Source: Enrichr library GO Cellular Component 2026
Set type: genes annotated to a Gene Ontology cellular component
Resource: http://www.geneontology.org/

Genes (19):
AGO1, AGO2, AGO3, AGO4, DHX9, DICER1, POP1, POP4, POP5, POP7, PRKRA, RMP24, RMP64, RPP25, RPP25L, RPP30, RPP40, TARBP2, WDR18
